Disease: hyperparathyroidism 4
Species: Homo sapiens
Database: GenCC gene-disease validity submissions
Identifier: MONDO:0024570

Genes (1):
- GCM2 (GCM transcription factor 2): limited (unknown, Labcorp Genetics (formerly Invitae)) PMID:27745835 PMID:31671402; strong (autosomal dominant, PanelApp Australia) PMID:27745835
